Organism: Homo sapiens
Source: Harmonizome dataset HPO Gene-Disease Associations
Set type: phenotype
Association: gene-phenotype associations by mapping disease genes to disease phenotypes
Measurement: association by data aggregation

Genes (12):
EIF4A3, GDF5, GPC6, HYLS1, IHH, LIFR, LMBR1, MIPOL1, NEK1, SHOX, TCTN3, ZBTB16

Gene list: aplasia/hypoplasia of the tibia
Absence or underdevelopment of the tibia. (Human Phenotype Ontology, HP_0005772)
Link: http://compbio.charite.de/hpoweb/showterm?id=HP:0005772
